# FBXL19 (F-box and leucine rich repeat protein 19)

Organism: Homo sapiens
Source: ChEA3 tissue library, muscle
Content: genes co-expressed with the factor in samples of this tissue

Co-expressed genes (300):
TRIM28, LLGL1, SPINDOC, RBM10, EHMT2, SOX12, FSCN1, CPSF1, TRIM27, CSK, SND1, ATXN7L3, NIPSNAP1, U2AF2, SF3B2, RBM15B, NECTIN2, MTA2, RCC2, CNPY3, ARHGAP39, TRIM11, SLC25A6, SACK1H, MTA1,
PTPN9, ZBTB12, RUSF1, TEDC2, SRC, STRN4, KIF7, TTLL12, SH3BP1, SALL2, FGD1, BRSK1, POLD1, SLC39A7, GPSM1, AP3D1, NT5DC2, NSMF, MTCH1, C1orf159, NONO, NME4, PRMT6, DVL2, SMO,
TLNRD1, UNC119, PAK4, NAT14, PRKCSH, PTBP1, ZNF48, CCDC78, RNF40, SPATA2L, SMARCB1, NACC1, UNC45A, HNRNPA0, TMEFF1, KHSRP, ERF, AMPD2, TONSL, CCDC102A, MEX3D, MARCKSL1, ARF3, CBX8, RAC3,
MIEF1, CERS2, PCNX3, APBA2, AKT1, SLC25A39, SIX5, MED22, RAVER1, LRRC41, PGAM1, TTYH3, TMEM198, CAD, RPP25, SV2A, MACROH2A2, JPT2, FAM171A1, TCF3, CERK, SMARCD1, MEN1, SEC24C, PRXL2B,
ZNF837, IGF2BP2, SCAP, DCAF7, CMTM3, KHDRBS1, SMARCA4, FBXW9, AGRN, AP1B1, GANAB, NDOR1, DDOST, LPCAT1, ZBTB9, NELFE, PFAS, NT5C3B, PLCG1, AHCY, SLC25A1, IGF2BP1, AGBL5, ZCCHC3, SAE1,
HIC2, SRSF9, DNAL4, BCR, SENP3, IP6K1, NISCH, SYNGAP1, MAGED4B, FIGNL2, PIGQ, NINL, HMG20B, CPLANE2, H2AX, YWHAQ, ETNK2, MOGS, PPP4C, HIRA, EPOR, B3GALT6, MSTO1, LIMD2, PGAP6,
AEN, KDM4A, MOV10, HNRNPUL1, RHBDL1, PTDSS2, RPL18, KLHL17, KDELR1, CHD4, DIPK1B, RPUSD1, UNC119B, CBX2, CLTA, CANT1, ARID3A, GTF3C2, IFT140, CYTH2, DHRS13, EPHB4, AP2A2, SLC66A1, WLS,
PDIA4, KCTD17, FOXO3B, FSD1, HNRNPK, CDH24, EFNA2, MAZ, RAB34, TUBB, FBXO41, TSEN34, MRGBP, PITPNA, RANGAP1, ODF2, MPDU1, PAFAH1B3, ACTG1, PHF23, SLC19A1, IGF2BP3, DLG4, NLE1, GALE,
RAB35, FZD2, SLC25A22, CDK20, CELSR3, MEIS3P2, CALR, TRIP6, NRSN2, SLC39A1, COL18A1, TSEN54, MGAT3, HGS, REEP4, KLF16, ELFN1, HNRNPL, COQ8B, APH1A, CABIN1, SPRING1, GATAD2A, RAI1, SUPT5H,
TOMM34, ELAVL1, HAGHL, CLPTM1L, LRRC59, GPR162, SLC52A2, PDIA6, EGLN2, LMNB2, EEF2, MEGF8, YDJC, AKIRIN1, COPE, EIF4A1, EPOP, CDCA4, PLD3, GALK1, BSG, SIGMAR1, CSTF2, POLDIP3, PRMT2IP,
CORO1B, CBX4, LMAN2, SLC4A2, RECQL4, RRP7A, DEF8, TSC22D4, CTC-281F24.5, NUDT11, SIRT6, FASN, HYAL2, AL034550.1, DOLPP1, SLC75A1, ATP13A1, HMGN1, EFNA4, MAGED1, CBARP, SPTBN2, OPRL1, HNRNPC, LEMD2,
FKBP10, TNFRSF10B, HACL2, ADNP2, UBE2S, KDM1A, AP2B1, SULT4A1, SEPTIN8, ARHGDIA, PNMA6A, PRRC2A, ZC3H7B, PPP1R9B, LRFN1, TOR2A, GSTP1, LPAR2, FUOM, MVB12A, MDK, DBN1, TLCD3A, KPNB1, KCTD15
